Gene set: Rituximab
Species: Homo sapiens
Database: Harmonizome dataset DrugBank Drug Targets
Link: http://www.drugbank.ca/drugs/DB00073
Set type: drug
Association: protein-drug associations by manual literature curation
Measurement: association by literature curation

Genes (12):
- C1QA (complement C1q A chain)
- C1QB (complement C1q B chain)
- C1QC (complement C1q C chain)
- C1R (complement C1r)
- C1S (complement C1s)
- FCGR1A (Fc gamma receptor Ia)
- FCGR2A (Fc gamma receptor IIa)
- FCGR2B (Fc gamma receptor IIb)
- FCGR2C (Fc gamma receptor IIc (gene/pseudogene))
- FCGR3A (Fc gamma receptor IIIa)
- FCGR3B (Fc gamma receptor IIIb)
- MS4A1 (membrane spanning 4-domains A1)
